Organism: Xenopus laevis
Source: Alliance of Genome Resources disease annotations
Evidence codes: IEA electronic annotation

Associated genes (3):
- mthfd1.L (methylenetetrahydrofolate dehydrogenase (NADP+ dependent) 1, methenyltetrahydrofolate cyclohydrolase, formyltetrahydrofolate synthetase L homeolog): implicated via orthology, IEA based on MTHFD1 (Hsa)
- pld1.L (phospholipase D1 L homeolog): implicated via orthology, IEA based on PLD1 (Hsa)
- pld1.S (phospholipase D1 S homeolog): implicated via orthology, IEA based on PLD1 (Hsa)

Disease: developmental cardiac valvular defect
A physical disorder that has material basis in homozygous or compound heterozygous mutation in the PLD1 gene on chromosome 3q26.
Identifier: DOID:0080633
Synonyms: cardiac valvular dysplasia 1; CVDP1; PLD1-related condition; PLD1-RELATED DISORDERS
Parent terms: is a Cardiac Valvular Dysplasia
